Gene list: Cytoproct
Species: Homo sapiens
Database: Harmonizome dataset COMPARTMENTS Text-mining Protein Localization Evidence Scores 2025
Description: Stable, specialized structure for extrusion of waste by the cell into the surrounding medium. (Gene Ontology, GO_0031911)
Link: http://amigo.geneontology.org/amigo/term/GO:0031911
Set type: cellular component
Association: protein-cellular component associations from automated text-mining of biomedical literature
Measurement: association by text-mining

Genes (142):
- TCEAL1 (transcription elongation factor A like 1)
- MOB4 (MOB family member 4, phocein)
- PPIG (peptidylprolyl isomerase G)
- CPAP (centrosome assembly and centriole elongation protein)
- CABLES2 (Cdk5 and Abl enzyme substrate 2)
- MOB2 (MOB kinase activator 2)
- CCDC81 (coiled-coil domain containing 81)
- RAB32 (RAB32, member RAS oncogene family)
- LRCH3 (leucine rich repeats and calponin homology domain containing 3)
- DOCK6 (dedicator of cytokinesis 6)
- GFER (growth factor, augmenter of liver regeneration)
- CRLF3 (cytokine receptor like factor 3)
- STK38 (serine/threonine kinase 38)
- RPL29 (ribosomal protein L29)
- YKT6 (YKT6 vesicular SNARE protein)
- SAV1 (salvador family WW domain containing protein 1)
- ANKRD28 (ankyrin repeat domain 28)
- STOM (stomatin)
- ST8SIA2 (ST8 alpha-N-acetyl-neuraminide alpha-2,8-sialyltransferase 2)
- CNTLN (centlein)
- CALM3 (calmodulin 3)
- PARD6G (par-6 family cell polarity regulator gamma)
- CABLES1 (Cdk5 and Abl enzyme substrate 1)
- PPP6C (protein phosphatase 6 catalytic subunit)
- PPP6R1 (protein phosphatase 6 regulatory subunit 1)
- EXOC5 (exocyst complex component 5)
- EPC1 (enhancer of polycomb 1)
- VAMP7 (vesicle associated membrane protein 7)
- STK36 (serine/threonine kinase 36)
- RAB6A (RAB6A, member RAS oncogene family)
- TASP1 (taspase 1)
- PJA2 (praja ring finger ubiquitin ligase 2)
- RDH11 (retinol dehydrogenase 11)
- CRB1 (crumbs cell polarity complex component 1)
- STOML3 (stomatin like 3)
- ULK4 (unc-51 like kinase 4)
- PLK1 (polo like kinase 1)
- SORT1 (sortilin 1)
- HACD1 (3-hydroxyacyl-CoA dehydratase 1)
- TLK2 (tousled like kinase 2)
- A4GALT (alpha 1,4-galactosyltransferase (P1PK blood group))
- RSPH6A (radial spoke head 6 homolog A)
- RAB11A (RAB11A, member RAS oncogene family)
- MOB1B (MOB kinase activator 1B)
- STK38L (serine/threonine kinase 38 like)
- RAB20 (RAB20, member RAS oncogene family)
- SNX18 (sorting nexin 18)
- CDC14A (cell division cycle 14A)
- TUBD1 (tubulin delta 1)
- TLK1 (tousled like kinase 1)
- ULK3 (unc-51 like kinase 3)
- PARD6A (par-6 family cell polarity regulator alpha)
- DLG5 (discs large MAGUK scaffold protein 5)
- RAB5A (RAB5A, member RAS oncogene family)
- MYH14 (myosin heavy chain 14)
- NBEA (neurobeachin)
- CEP250 (centrosomal protein 250)
- NKTR (natural killer cell triggering receptor)
- MOB1A (MOB kinase activator 1A)
- PDE1C (phosphodiesterase 1C)
- NADK (NAD kinase)
- CALML3 (calmodulin like 3)
- JTB (jumping translocation breakpoint)
- MAP4K1 (mitogen-activated protein kinase kinase kinase kinase 1)
- MPC2 (mitochondrial pyruvate carrier 2)
- BMP8A (bone morphogenetic protein 8a)
- RER1 (retention in endoplasmic reticulum sorting receptor 1)
- ADCY10 (adenylate cyclase 10)
- ANXA2 (annexin A2)
- PLK4 (polo like kinase 4)
- DCHS1 (dachsous cadherin-related 1)
- TUBE1 (tubulin epsilon 1)
- ANXA8L1 (annexin A8 like 1)
- ARL2 (ARF like GTPase 2)
- TBXAS1 (thromboxane A synthase 1)
- SPAG6 (sperm associated antigen 6)
- CRB2 (crumbs cell polarity complex component 2)
- NCOA6 (nuclear receptor coactivator 6)
- CALML4 (calmodulin like 4)
- CALML6 (calmodulin like 6)
- CALML5 (calmodulin like 5)
- CROCC (ciliary rootlet coiled-coil, rootletin)
- FMN2 (formin 2)
- PSMA3 (proteasome 20S subunit alpha 3)
- WWC1 (WW and C2 domain containing 1)
- PLEK2 (pleckstrin 2)
- CLASP1 (cytoplasmic linker associated protein 1)
- FA2H (fatty acid 2-hydroxylase)
- PLEK (pleckstrin)
- FEN1 (flap structure-specific endonuclease 1)
- MOBP (myelin associated oligodendrocyte basic protein)
- SIDT1 (SID1 transmembrane family member 1)
- BMP8B (bone morphogenetic protein 8b)
- NEK1 (NIMA related kinase 1)
- MPC1 (mitochondrial pyruvate carrier 1)
- CCL15 (C-C motif chemokine ligand 15)
- LATS1 (large tumor suppressor kinase 1)
- STIL (STIL centriolar assembly protein)
- CORO7-PAM16 (CORO7-PAM16 readthrough)
- RAB25 (RAB25, member RAS oncogene family)
- CCNF (cyclin F)
- FAT4 (FAT atypical cadherin 4)
- CDIPT (CDP-diacylglycerol--inositol 3-phosphatidyltransferase)
- GK (glycerol kinase)
- CETN3 (centrin 3)
- KPNB1 (karyopherin subunit beta 1)
- CCNH (cyclin H)
- CDC34 (cell division cycle 34, ubiquitin conjugating enzyme)
- LOC102724428 (salt inducible kinase 1B (putative))
- CDC42 (cell division cycle 42)
- CCNL2 (cyclin L2)
- RAB3IP (RAB3A interacting protein)
- MAPRE1 (microtubule associated protein RP/EB family member 1)
- BACE2 (beta-secretase 2)
- RAB14 (RAB14, member RAS oncogene family)
- DPP6 (dipeptidyl peptidase like 6)
- RAB18 (RAB18, member RAS oncogene family)
- CETN1 (centrin 1)
- RAB22A (RAB22A, member RAS oncogene family)
- MT1E (metallothionein 1E)
- WWOX (WW domain containing oxidoreductase)
- SASS6 (SAS-6 centriolar assembly protein)
- CORO1A (coronin 1A)
- KDM2B (lysine demethylase 2B)
- FERMT2 (FERM domain containing kindlin 2)
- PIK3C3 (phosphatidylinositol 3-kinase catalytic subunit type 3)
- CDC5L (cell division cycle 5 like)
- MAP4K4 (mitogen-activated protein kinase kinase kinase kinase 4)
- EXOC6 (exocyst complex component 6)
- CAMKMT (calmodulin-lysine N-methyltransferase)
- HYOU1 (hypoxia up-regulated 1)
- LRBA (LPS responsive beige-like anchor protein)
- DACT1 (dishevelled binding antagonist of beta catenin 1)
- PCDH11X (protocadherin 11 X-linked)
- STK24 (serine/threonine kinase 24)
- NME1 (NME/NM23 nucleoside diphosphate kinase 1)
- LTB4R (leukotriene B4 receptor)
- ECT2 (epithelial cell transforming 2)
- TUBA1C (tubulin alpha 1c)
- UGCG (UDP-glucose ceramide glucosyltransferase)
- CETN2 (centrin 2)
- ZFYVE1 (zinc finger FYVE-type containing 1)
